Compound: gamma-Linolenic acid
Species: Homo sapiens
Database: DSigDB
Evidence: PubChem bioassay activity

Targets (8):
- CASP6 (caspase 6): AC50_uM 0.505 uM
- CFTR (CF transmembrane conductance regulator)
- KAT2A (lysine acetyltransferase 2A): Potency 14.1254 uM
- PLA2G7 (phospholipase A2 group VII)
- POLH (DNA polymerase eta): Potency 19.9526 uM; Potency 30.1313 uM
- POLI (DNA polymerase iota): Potency 39.8107 uM; Potency 67.0158 uM
- POLK (DNA polymerase kappa): Potency 21.1923 uM; Potency 23.7781 uM; Potency 50.1187 uM
- VDR (vitamin D receptor): Potency 39.8107 uM
